Organism: Homo sapiens
Source: miEAA, GO Annotations indirect mature

microRNAs (763):
hsa-let-7a-2-3p, hsa-let-7a-3p, hsa-let-7a-5p, hsa-let-7b-3p, hsa-let-7b-5p, hsa-let-7c-3p, hsa-let-7c-5p, hsa-let-7d-5p, hsa-let-7e-5p, hsa-let-7f-1-3p, hsa-let-7f-5p, hsa-let-7g-3p, hsa-let-7g-5p, hsa-let-7i-5p, hsa-miR-1-3p, hsa-miR-100-3p, hsa-miR-100-5p, hsa-miR-101-3p, hsa-miR-106a-3p, hsa-miR-106a-5p, hsa-miR-106b-5p, hsa-miR-10a-5p, hsa-miR-10b-5p, hsa-miR-1179, hsa-miR-1185-5p,
hsa-miR-1205, hsa-miR-1207-5p, hsa-miR-122-5p, hsa-miR-1224-3p, hsa-miR-1224-5p, hsa-miR-1226-3p, hsa-miR-1228-3p, hsa-miR-1228-5p, hsa-miR-1229-5p, hsa-miR-1234-3p, hsa-miR-1236-3p, hsa-miR-1237-5p, hsa-miR-1238-3p, hsa-miR-124-3p, hsa-miR-1247-3p, hsa-miR-1257, hsa-miR-125a-3p, hsa-miR-125a-5p, hsa-miR-125b-5p, hsa-miR-126-3p, hsa-miR-126-5p, hsa-miR-1260b, hsa-miR-1267, hsa-miR-1271-3p, hsa-miR-1272,
hsa-miR-1273h-5p, hsa-miR-1276, hsa-miR-1277-5p, hsa-miR-128-3p, hsa-miR-1284, hsa-miR-1289, hsa-miR-129-5p, hsa-miR-1293, hsa-miR-1298-5p, hsa-miR-1301-5p, hsa-miR-1303, hsa-miR-1304-3p, hsa-miR-130a-3p, hsa-miR-130b-3p, hsa-miR-130b-5p, hsa-miR-1322, hsa-miR-1323, hsa-miR-1324, hsa-miR-134-5p, hsa-miR-1343-5p, hsa-miR-136-5p, hsa-miR-137-3p, hsa-miR-141-3p, hsa-miR-141-5p, hsa-miR-142-5p,
hsa-miR-143-3p, hsa-miR-144-3p, hsa-miR-145-5p, hsa-miR-146a-5p, hsa-miR-146b-5p, hsa-miR-149-3p, hsa-miR-149-5p, hsa-miR-150-5p, hsa-miR-151a-3p, hsa-miR-155-5p, hsa-miR-15a-3p, hsa-miR-15a-5p, hsa-miR-15b-5p, hsa-miR-16-1-3p, hsa-miR-16-5p, hsa-miR-17-3p, hsa-miR-17-5p, hsa-miR-181a-2-3p, hsa-miR-181a-5p, hsa-miR-182-5p, hsa-miR-1827, hsa-miR-185-5p, hsa-miR-186-3p, hsa-miR-186-5p, hsa-miR-18a-3p,
hsa-miR-1909-3p, hsa-miR-190a-3p, hsa-miR-1910-3p, hsa-miR-193b-3p, hsa-miR-195-5p, hsa-miR-196a-5p, hsa-miR-197-3p, hsa-miR-197-5p, hsa-miR-1976, hsa-miR-202-3p, hsa-miR-203a-3p, hsa-miR-203b-3p, hsa-miR-204-5p, hsa-miR-20a-3p, hsa-miR-20a-5p, hsa-miR-20b-3p, hsa-miR-20b-5p, hsa-miR-21-5p, hsa-miR-211-5p, hsa-miR-2110, hsa-miR-2114-3p, hsa-miR-2114-5p, hsa-miR-212-5p, hsa-miR-214-5p, hsa-miR-215-3p,
hsa-miR-216a-3p, hsa-miR-217-5p, hsa-miR-218-5p, hsa-miR-22-3p, hsa-miR-22-5p, hsa-miR-221-3p, hsa-miR-222-3p, hsa-miR-223-3p, hsa-miR-224-3p, hsa-miR-224-5p, hsa-miR-2355-3p, hsa-miR-23a-3p, hsa-miR-23a-5p, hsa-miR-23b-5p, hsa-miR-24-3p, hsa-miR-2467-3p, hsa-miR-25-5p, hsa-miR-2682-3p, hsa-miR-26a-5p, hsa-miR-26b-5p, hsa-miR-27a-3p, hsa-miR-27b-3p, hsa-miR-28-5p, hsa-miR-296-3p, hsa-miR-297,
hsa-miR-298, hsa-miR-299-3p, hsa-miR-29a-3p, hsa-miR-29a-5p, hsa-miR-300, hsa-miR-301a-3p, hsa-miR-301b-3p, hsa-miR-302a-3p, hsa-miR-302a-5p, hsa-miR-302b-3p, hsa-miR-302b-5p, hsa-miR-302c-3p, hsa-miR-302d-3p, hsa-miR-302d-5p, hsa-miR-302e, hsa-miR-3065-3p, hsa-miR-30a-5p, hsa-miR-30b-3p, hsa-miR-30c-1-3p, hsa-miR-30c-2-3p, hsa-miR-30c-5p, hsa-miR-31-5p, hsa-miR-3118, hsa-miR-3120-3p, hsa-miR-3122,
hsa-miR-3124-5p, hsa-miR-3125, hsa-miR-3132, hsa-miR-3135b, hsa-miR-3136-5p, hsa-miR-3138, hsa-miR-3139, hsa-miR-3150a-3p, hsa-miR-3151-5p, hsa-miR-3155a, hsa-miR-3155b, hsa-miR-3160-3p, hsa-miR-3161, hsa-miR-3163, hsa-miR-3165, hsa-miR-3167, hsa-miR-3175, hsa-miR-3178, hsa-miR-3180, hsa-miR-3180-3p, hsa-miR-3180-5p, hsa-miR-3183, hsa-miR-3187-3p, hsa-miR-3190-3p, hsa-miR-3190-5p,
hsa-miR-3194-3p, hsa-miR-3196, hsa-miR-3198, hsa-miR-32-5p, hsa-miR-320a-3p, hsa-miR-320b, hsa-miR-320c, hsa-miR-320d, hsa-miR-323a-5p, hsa-miR-324-3p, hsa-miR-324-5p, hsa-miR-328-3p, hsa-miR-328-5p, hsa-miR-329-3p, hsa-miR-329-5p, hsa-miR-330-3p, hsa-miR-331-3p, hsa-miR-335-5p, hsa-miR-338-5p, hsa-miR-339-5p, hsa-miR-340-5p, hsa-miR-342-5p, hsa-miR-345-3p, hsa-miR-34a-5p, hsa-miR-34b-3p,
hsa-miR-34c-3p, hsa-miR-3529-3p, hsa-miR-3606-5p, hsa-miR-3612, hsa-miR-3614-5p, hsa-miR-3616-5p, hsa-miR-362-3p, hsa-miR-3620-3p, hsa-miR-3622a-3p, hsa-miR-3622b-3p, hsa-miR-3622b-5p, hsa-miR-3646, hsa-miR-3652, hsa-miR-365a-3p, hsa-miR-3662, hsa-miR-3663-5p, hsa-miR-3664-3p, hsa-miR-3664-5p, hsa-miR-3665, hsa-miR-3666, hsa-miR-367-5p, hsa-miR-3672, hsa-miR-3674, hsa-miR-3675-3p, hsa-miR-3680-5p,
hsa-miR-3681-3p, hsa-miR-3688-3p, hsa-miR-3688-5p, hsa-miR-3689a-3p, hsa-miR-3689b-3p, hsa-miR-3689c, hsa-miR-3689d, hsa-miR-3691-3p, hsa-miR-371a-5p, hsa-miR-371b-5p, hsa-miR-372-3p, hsa-miR-372-5p, hsa-miR-373-3p, hsa-miR-373-5p, hsa-miR-374b-3p, hsa-miR-374c-3p, hsa-miR-374c-5p, hsa-miR-375-3p, hsa-miR-377-3p, hsa-miR-377-5p, hsa-miR-378a-3p, hsa-miR-378a-5p, hsa-miR-381-3p, hsa-miR-382-5p, hsa-miR-383-3p,
hsa-miR-3908, hsa-miR-3910, hsa-miR-3911, hsa-miR-3913-5p, hsa-miR-3915, hsa-miR-3916, hsa-miR-3922-5p, hsa-miR-3924, hsa-miR-3925-3p, hsa-miR-3925-5p, hsa-miR-3926, hsa-miR-3927-5p, hsa-miR-3929, hsa-miR-3934-3p, hsa-miR-3934-5p, hsa-miR-3940-5p, hsa-miR-3941, hsa-miR-3960, hsa-miR-3975, hsa-miR-3977, hsa-miR-410-3p, hsa-miR-411-5p, hsa-miR-421, hsa-miR-423-3p, hsa-miR-423-5p,
hsa-miR-424-3p, hsa-miR-424-5p, hsa-miR-425-3p, hsa-miR-4252, hsa-miR-4257, hsa-miR-4260, hsa-miR-4264, hsa-miR-4266, hsa-miR-4274, hsa-miR-4275, hsa-miR-4279, hsa-miR-4282, hsa-miR-4284, hsa-miR-4289, hsa-miR-4293, hsa-miR-4294, hsa-miR-4295, hsa-miR-4302, hsa-miR-4309, hsa-miR-431-5p, hsa-miR-4311, hsa-miR-4318, hsa-miR-4319, hsa-miR-4328, hsa-miR-4421,
hsa-miR-4422, hsa-miR-4423-5p, hsa-miR-4428, hsa-miR-4429, hsa-miR-4430, hsa-miR-4433a-3p, hsa-miR-4434, hsa-miR-4435, hsa-miR-4436b-5p, hsa-miR-4438, hsa-miR-4439, hsa-miR-4447, hsa-miR-4450, hsa-miR-4452, hsa-miR-4458, hsa-miR-4466, hsa-miR-4467, hsa-miR-4468, hsa-miR-4472, hsa-miR-4476, hsa-miR-4477a, hsa-miR-4478, hsa-miR-448, hsa-miR-4484, hsa-miR-4486,
hsa-miR-4487, hsa-miR-4488, hsa-miR-4495, hsa-miR-449b-3p, hsa-miR-4500, hsa-miR-4505, hsa-miR-4507, hsa-miR-4509, hsa-miR-450a-1-3p, hsa-miR-450a-2-3p, hsa-miR-4513, hsa-miR-4516, hsa-miR-4517, hsa-miR-4519, hsa-miR-451a, hsa-miR-4520-3p, hsa-miR-4524a-5p, hsa-miR-4524b-3p, hsa-miR-4524b-5p, hsa-miR-4531, hsa-miR-4533, hsa-miR-4534, hsa-miR-454-3p, hsa-miR-455-3p, hsa-miR-4633-3p,
hsa-miR-4635, hsa-miR-4639-3p, hsa-miR-4640-5p, hsa-miR-4645-5p, hsa-miR-4651, hsa-miR-4664-5p, hsa-miR-4666a-3p, hsa-miR-4666a-5p, hsa-miR-4668-5p, hsa-miR-4671-3p, hsa-miR-4673, hsa-miR-4676-5p, hsa-miR-4678, hsa-miR-4680-5p, hsa-miR-4683, hsa-miR-4684-5p, hsa-miR-4689, hsa-miR-4693-5p, hsa-miR-4695-5p, hsa-miR-4697-5p, hsa-miR-4698, hsa-miR-4701-5p, hsa-miR-4708-5p, hsa-miR-4709-3p, hsa-miR-4710,
hsa-miR-4714-3p, hsa-miR-4716-5p, hsa-miR-4717-5p, hsa-miR-4719, hsa-miR-4722-3p, hsa-miR-4723-3p, hsa-miR-4726-5p, hsa-miR-4728-5p, hsa-miR-4731-5p, hsa-miR-4732-3p, hsa-miR-4736, hsa-miR-4738-3p, hsa-miR-4740-3p, hsa-miR-4746-5p, hsa-miR-4751, hsa-miR-4752, hsa-miR-4755-3p, hsa-miR-4755-5p, hsa-miR-4757-5p, hsa-miR-4760-3p, hsa-miR-4763-3p, hsa-miR-4766-5p, hsa-miR-4768-3p, hsa-miR-4768-5p, hsa-miR-4770,
hsa-miR-4772-3p, hsa-miR-4779, hsa-miR-4781-3p, hsa-miR-4786-3p, hsa-miR-4786-5p, hsa-miR-4789-3p, hsa-miR-4789-5p, hsa-miR-4795-3p, hsa-miR-4795-5p, hsa-miR-4797-3p, hsa-miR-4798-3p, hsa-miR-484, hsa-miR-485-5p, hsa-miR-486-3p, hsa-miR-490-5p, hsa-miR-491-5p, hsa-miR-494-3p, hsa-miR-496, hsa-miR-497-3p, hsa-miR-497-5p, hsa-miR-498-5p, hsa-miR-5004-5p, hsa-miR-5006-3p, hsa-miR-500a-3p, hsa-miR-500a-5p,
hsa-miR-500b-3p, hsa-miR-501-3p, hsa-miR-5011-5p, hsa-miR-502-3p, hsa-miR-503-5p, hsa-miR-504-3p, hsa-miR-504-5p, hsa-miR-505-5p, hsa-miR-5088-3p, hsa-miR-5089-5p, hsa-miR-5093, hsa-miR-510-3p, hsa-miR-510-5p, hsa-miR-511-5p, hsa-miR-512-3p, hsa-miR-513a-5p, hsa-miR-513b-5p, hsa-miR-5186, hsa-miR-519d-3p, hsa-miR-520a-3p, hsa-miR-520a-5p, hsa-miR-520b-3p, hsa-miR-520c-3p, hsa-miR-520d-3p, hsa-miR-520e-3p,
hsa-miR-520g-3p, hsa-miR-520h, hsa-miR-522-3p, hsa-miR-525-5p, hsa-miR-526b-3p, hsa-miR-532-3p, hsa-miR-541-3p, hsa-miR-544b, hsa-miR-545-5p, hsa-miR-548a-3p, hsa-miR-548a-5p, hsa-miR-548ab, hsa-miR-548ad-3p, hsa-miR-548ad-5p, hsa-miR-548ae-3p, hsa-miR-548ae-5p, hsa-miR-548ah-3p, hsa-miR-548aj-3p, hsa-miR-548ak, hsa-miR-548am-3p, hsa-miR-548am-5p, hsa-miR-548an, hsa-miR-548ap-5p, hsa-miR-548aq-3p, hsa-miR-548aq-5p,
hsa-miR-548ar-3p, hsa-miR-548ar-5p, hsa-miR-548as-5p, hsa-miR-548au-5p, hsa-miR-548av-3p, hsa-miR-548ay-5p, hsa-miR-548az-3p, hsa-miR-548az-5p, hsa-miR-548b-5p, hsa-miR-548bb-5p, hsa-miR-548c-3p, hsa-miR-548c-5p, hsa-miR-548d-5p, hsa-miR-548e-3p, hsa-miR-548e-5p, hsa-miR-548f-3p, hsa-miR-548h-5p, hsa-miR-548i, hsa-miR-548j-3p, hsa-miR-548j-5p, hsa-miR-548n, hsa-miR-548o-3p, hsa-miR-548o-5p, hsa-miR-548s, hsa-miR-548t-5p,
hsa-miR-548u, hsa-miR-548w, hsa-miR-548x-3p, hsa-miR-548y, hsa-miR-550a-3-5p, hsa-miR-550a-5p, hsa-miR-551b-5p, hsa-miR-5571-3p, hsa-miR-5571-5p, hsa-miR-5572, hsa-miR-558, hsa-miR-5580-3p, hsa-miR-5581-3p, hsa-miR-5582-3p, hsa-miR-5583-3p, hsa-miR-5584-5p, hsa-miR-5588-3p, hsa-miR-5589-5p, hsa-miR-559, hsa-miR-5590-3p, hsa-miR-567, hsa-miR-5687, hsa-miR-5690, hsa-miR-5691, hsa-miR-5693,
hsa-miR-5696, hsa-miR-5699-3p, hsa-miR-5703, hsa-miR-5704, hsa-miR-573, hsa-miR-575, hsa-miR-5787, hsa-miR-579-3p, hsa-miR-582-3p, hsa-miR-583, hsa-miR-588, hsa-miR-589-3p, hsa-miR-590-5p, hsa-miR-592, hsa-miR-593-3p, hsa-miR-599, hsa-miR-602, hsa-miR-603, hsa-miR-604, hsa-miR-6069, hsa-miR-6073, hsa-miR-6077, hsa-miR-6079, hsa-miR-608, hsa-miR-6086,
hsa-miR-6088, hsa-miR-6089, hsa-miR-610, hsa-miR-6131, hsa-miR-6132, hsa-miR-6134, hsa-miR-615-3p, hsa-miR-616-5p, hsa-miR-619-5p, hsa-miR-621, hsa-miR-623, hsa-miR-640, hsa-miR-644a, hsa-miR-6499-3p, hsa-miR-650, hsa-miR-6500-3p, hsa-miR-6500-5p, hsa-miR-6501-5p, hsa-miR-6502-3p, hsa-miR-6502-5p, hsa-miR-6504-3p, hsa-miR-6506-5p, hsa-miR-6508-3p, hsa-miR-6509-3p, hsa-miR-6511a-5p,
hsa-miR-6513-5p, hsa-miR-6514-5p, hsa-miR-6515-3p, hsa-miR-6516-5p, hsa-miR-652-3p, hsa-miR-653-3p, hsa-miR-653-5p, hsa-miR-654-5p, hsa-miR-655-3p, hsa-miR-657, hsa-miR-658, hsa-miR-664b-3p, hsa-miR-665, hsa-miR-670-3p, hsa-miR-670-5p, hsa-miR-671-5p, hsa-miR-6722-3p, hsa-miR-6727-3p, hsa-miR-6728-3p, hsa-miR-6732-3p, hsa-miR-6734-3p, hsa-miR-6735-3p, hsa-miR-6737-5p, hsa-miR-6742-5p, hsa-miR-6744-3p,
hsa-miR-6747-3p, hsa-miR-6747-5p, hsa-miR-6748-3p, hsa-miR-675-5p, hsa-miR-6756-5p, hsa-miR-676-3p, hsa-miR-6763-5p, hsa-miR-6765-3p, hsa-miR-6766-5p, hsa-miR-6768-3p, hsa-miR-6769a-5p, hsa-miR-6769b-3p, hsa-miR-6769b-5p, hsa-miR-6771-3p, hsa-miR-6773-3p, hsa-miR-6778-3p, hsa-miR-6779-5p, hsa-miR-6780a-3p, hsa-miR-6780a-5p, hsa-miR-6781-3p, hsa-miR-6785-5p, hsa-miR-6786-5p, hsa-miR-6788-5p, hsa-miR-6790-3p, hsa-miR-6793-5p,
hsa-miR-6794-3p, hsa-miR-6796-5p, hsa-miR-6799-5p, hsa-miR-6800-3p, hsa-miR-6801-5p, hsa-miR-6804-3p, hsa-miR-6805-3p, hsa-miR-6805-5p, hsa-miR-6807-5p, hsa-miR-6810-5p, hsa-miR-6812-5p, hsa-miR-6813-3p, hsa-miR-6814-5p, hsa-miR-6815-3p, hsa-miR-6816-5p, hsa-miR-6817-3p, hsa-miR-6818-3p, hsa-miR-6819-5p, hsa-miR-6821-3p, hsa-miR-6823-3p, hsa-miR-6825-5p, hsa-miR-6826-5p, hsa-miR-6828-5p, hsa-miR-6832-3p, hsa-miR-6832-5p,
hsa-miR-6833-3p, hsa-miR-6833-5p, hsa-miR-6835-3p, hsa-miR-6836-5p, hsa-miR-6838-5p, hsa-miR-6843-3p, hsa-miR-6847-5p, hsa-miR-6848-3p, hsa-miR-6849-3p, hsa-miR-6851-5p, hsa-miR-6855-3p, hsa-miR-6857-3p, hsa-miR-6857-5p, hsa-miR-6858-5p, hsa-miR-6859-5p, hsa-miR-6864-3p, hsa-miR-6871-3p, hsa-miR-6872-3p, hsa-miR-6873-3p, hsa-miR-6876-5p, hsa-miR-6878-3p, hsa-miR-6879-3p, hsa-miR-6880-5p, hsa-miR-6881-3p, hsa-miR-6882-5p,
hsa-miR-6883-5p, hsa-miR-6884-5p, hsa-miR-6885-5p, hsa-miR-6888-5p, hsa-miR-6890-3p, hsa-miR-6894-5p, hsa-miR-6895-3p, hsa-miR-7-5p, hsa-miR-708-5p, hsa-miR-7106-5p, hsa-miR-7107-5p, hsa-miR-7110-3p, hsa-miR-7111-3p, hsa-miR-7113-3p, hsa-miR-7150, hsa-miR-7151-3p, hsa-miR-7153-5p, hsa-miR-7154-3p, hsa-miR-7158-3p, hsa-miR-7160-5p, hsa-miR-7161-5p, hsa-miR-7162-3p, hsa-miR-744-3p, hsa-miR-744-5p, hsa-miR-764,
hsa-miR-765, hsa-miR-766-3p, hsa-miR-766-5p, hsa-miR-769-5p, hsa-miR-7846-3p, hsa-miR-7847-3p, hsa-miR-7854-3p, hsa-miR-7855-5p, hsa-miR-7977, hsa-miR-8055, hsa-miR-8062, hsa-miR-8071, hsa-miR-8072, hsa-miR-8076, hsa-miR-8082, hsa-miR-8083, hsa-miR-8087, hsa-miR-8485, hsa-miR-876-5p, hsa-miR-877-3p, hsa-miR-887-5p, hsa-miR-889-3p, hsa-miR-891a-3p, hsa-miR-892a, hsa-miR-892b,
hsa-miR-9-3p, hsa-miR-9-5p, hsa-miR-92a-3p, hsa-miR-92b-3p, hsa-miR-93-3p, hsa-miR-93-5p, hsa-miR-939-5p, hsa-miR-941, hsa-miR-944, hsa-miR-96-3p, hsa-miR-96-5p, hsa-miR-98-3p, hsa-miR-98-5p

microRNA set: regulation of translation (GO:0006417)
